# MIB complex

Organism: Gallus gallus
Source: Gene Ontology annotations
Aspect: cellular component
Evidence codes: IEA electronic annotation

A mitochondrial intermembrane space bridging complex consisting of components of the MICOS complex in the inner mitochondrial membrane, the SAM complex in the outer membrane, a conserved DNAJ protein (human DNAJC11) and Metaxin 1.

Genes annotated directly (1):
- DNAJC11 (DnaJ heat shock protein family (Hsp40) member C11): part of, IEA

Identifier: GO:0140275
Synonyms: mitochondrial intermembrane space bridging complex; mitofilin complex
Parent terms: is a inner mitochondrial membrane protein complex
